Crypt
Homo sapiens, Enrichr library Jensen TISSUES

Set type: genes or proteins expressed in a tissue or cell type
Resource: http://tissues.jensenlab.org/

Genes (12):
- CBFA2T2 (CBFA2/RUNX1 partner transcriptional co-repressor 2)
- DEFA5 (defensin alpha 5)
- EPHB3 (EPH receptor B3)
- GAST (gastrin)
- HFE (homeostatic iron regulator)
- HOPX (HOP homeobox)
- LGR4 (leucine rich repeat containing G protein-coupled receptor 4)
- LRIG1 (leucine rich repeats and immunoglobulin like domains 1)
- OLFM4 (olfactomedin 4)
- RSPO1 (R-spondin 1)
- SCT (secretin)
- SOX9 (SRY-box transcription factor 9)
